# negative regulation of bone development

Organism: Macaca mulatta
Source: Gene Ontology annotations
Aspect: biological process
Evidence codes: IEA electronic annotation; ISS sequence or structural similarity

Any process that stops, prevents or reduces the frequency, rate or extent of bone development.

Genes annotated directly (2):
- BGLAP (bone gamma-carboxyglutamate protein): involved in, ISS
- GGCX (gamma-glutamyl carboxylase): involved in, IEA

Identifier: GO:1903011
Synonyms: down regulation of bone development; down-regulation of bone development; downregulation of bone development
Parent terms: is a negative regulation of developmental process; is a negative regulation of multicellular organismal process; is a regulation of bone development
Regulates: negatively regulates bone development
